# Genetic hyperferritinemia without iron overload ORPHA:254704

Organism: Homo sapiens
Source: Enrichr library Orphanet Augmented 2021
Set type: genes associated with a disease
Resource: http://www.orphadata.org/

Genes (101):
CTSA, FTLP3, S100A4, MAN2B1, RHOG, MSRB1, FCER1G, NINJ1, FTL, NAGA, M6PR, HPS1, TWF2, GPR108, DOK1, IL10RB, GABARAP, ANPEP, TRIM21, SH3BGRL3, NPC2, OSCAR, S100A11, MGAT1, LY96,
FCGRT, IFI30, CAPG, NR1H2, CNPPD1, CNPY3, HMOX1, TCIRG1, ATP6V0D1, RILP, SNX17, OAZ1, CD14, LAMTOR4, RNF181, NECAP2, TMEM219, CD68, SIGLEC7, NUCB1, DAD1, BLVRB, OST4, ARAP1, EDEM2,
GRN, CAPZB, TOM1, ARPC3, TALDO1, ATP6V0B, SHKBP1, EMP3, PRR13, PSMB10, RNASEK, HSD17B11, IFI35, SERF2, BLOC1S1, CTSD, BRI3, SDCBP, TSPO, TIMP1, ORAI3, TPP1, PLEKHO2, PEPD, ARPC4,
ARPC1B, ZYX, NAPA, SLC7A7, GSTO1, SHISA5, STX4, VASP, ATP6V0E1, TMEM50A, PSAP, CTSB, LGALS1, GNAI2, AGTRAP, SCAMP2, LAMTOR1, SQSTM1, GPX1, FTH1, PGD, FTLP2, TRPV2, CD300C, CHMP2A,
CAP1
